microRNA set: MAX
Species: Homo sapiens
Database: miEAA, NPInter mature

microRNAs (99):
hsa-miR-149-3p hsa-miR-587 hsa-miR-320d hsa-miR-1283 hsa-miR-30e-3p hsa-miR-300 hsa-miR-377-3p hsa-miR-146b-5p hsa-miR-551b-5p hsa-miR-199b-3p hsa-miR-339-3p hsa-miR-629-3p hsa-miR-3065-3p hsa-miR-329-3p hsa-miR-625-3p hsa-miR-488-3p hsa-miR-2116-3p hsa-miR-34b-3p hsa-miR-362-5p hsa-miR-1207-3p hsa-miR-6884-5p hsa-miR-550a-3p hsa-miR-490-3p hsa-miR-675-3p hsa-miR-299-3p
hsa-miR-3202 hsa-miR-1255a hsa-miR-1256 hsa-miR-199a-3p hsa-miR-3175 hsa-miR-367-3p hsa-miR-18a-3p hsa-miR-1226-3p hsa-miR-138-2-3p hsa-miR-665 hsa-miR-320b hsa-miR-613 hsa-miR-532-3p hsa-miR-146a-3p hsa-miR-412-3p hsa-miR-335-3p hsa-miR-194-3p hsa-miR-4270 hsa-miR-588 hsa-miR-32-3p hsa-miR-4271 hsa-miR-628-3p hsa-miR-2276-3p hsa-miR-1972 hsa-miR-148a-3p
hsa-miR-1-3p hsa-miR-513a-3p hsa-miR-3188 hsa-miR-762 hsa-miR-671-3p hsa-miR-30c-2-3p hsa-miR-624-3p hsa-miR-200c-3p hsa-miR-186-3p hsa-miR-206 hsa-miR-152-3p hsa-miR-212-5p hsa-miR-3147 hsa-miR-382-5p hsa-miR-1264 hsa-miR-3163 hsa-miR-342-3p hsa-miR-2110 hsa-miR-4429 hsa-miR-1255b-5p hsa-miR-30c-1-3p hsa-miR-148b-3p hsa-miR-371a-3p hsa-miR-224-5p hsa-miR-4282
hsa-miR-381-3p hsa-miR-1321 hsa-miR-320c hsa-miR-922 hsa-miR-641 hsa-miR-1825 hsa-miR-7-2-3p hsa-miR-449c-3p hsa-miR-924 hsa-miR-3166 hsa-miR-664a-3p hsa-miR-5688 hsa-miR-495-3p hsa-miR-3162-5p hsa-miR-1914-3p hsa-miR-668-3p hsa-miR-302f hsa-miR-485-3p hsa-miR-17-3p hsa-miR-93-3p hsa-miR-185-3p hsa-miR-4311 hsa-miR-4259 hsa-miR-744-3p
